GO term: rRNA acetylation involved in maturation of SSU-rRNA
Species: Caenorhabditis elegans
Database: Gene Ontology annotations
Description: Any rRNA acetylation that is involved in maturation of SSU-rRNA.
Identifier: GO:1904812
Synonyms: rRNA acetylation involved in SSU-rRNA maturation
Parent terms: is a rRNA acetylation; part of maturation of SSU-rRNA
Aspect: biological process
Evidence codes: IBA biological aspect of ancestor; IEA electronic annotation

Genes annotated directly (1):
- nath-10 (RNA cytidine acetyltransferase): involved in, IEA; IBA
